cellular response to dsRNA
Gallus gallus, Gene Ontology annotations

Any process that results in a change in state or activity of a cell (in terms of movement, secretion, enzyme production, gene expression, etc.) as a result of a double-stranded RNA stimulus.

Identifier: GO:0071359
Synonyms: cellular response to double-stranded RNA
Parent terms: is a response to dsRNA; is a cellular response to nitrogen compound
Child terms with annotated genes: cellular response to exogenous dsRNA (5)
Aspect: biological process
Evidence codes: IEA electronic annotation

Genes annotated directly (2):
- RIOK3 (RIO kinase 3): involved in, IEA
- PDE12 (phosphodiesterase 12): involved in, IEA

Further genes annotated to more specific terms (5):
ZAP1, IFIH1, TMEM173, CGAS, MUL1
